Organism: Macaca mulatta
Source: Gene Ontology annotations
Aspect: molecular function
Evidence codes: IBA biological aspect of ancestor; IEA electronic annotation

Genes annotated directly (3):
- SLC47A1 (solute carrier family 47 member 1): enables, IBA; IEA
- SLC37A3 (solute carrier family 37 member 3): enables, IBA; IEA
- SLC17A3 (solute carrier family 17 member 3): enables, IBA; IEA

Genes annotated directly: enables, IEA (15):
ABCC1, ABCC2, ABCC3, ABCC4, ABCC5, ABCG2, ATRAID, RALBP1, SLC22A1, SLC22A2, SLC22A6, SLC22A8, SLC31A1, SLC43A3, SLC47A2

Further genes annotated to more specific terms (9):
- SLC19A1 (solute carrier family 19 member 1)
- SLC46A1 (solute carrier family 46 member 1)
- ABCB11 (ATP binding cassette subfamily B member 11)
- ABCA3 (ATP binding cassette subfamily A member 3)
- ABCC11 (ATP binding cassette subfamily C member 11)
- ABCC10 (ATP binding cassette subfamily C member 10)
- ABCA8 (ATP binding cassette subfamily A member 8)
- ABCB5 (ATP binding cassette subfamily B member 5)
- ABCC13 (ATP binding cassette subfamily C member 13)

GO term: xenobiotic transmembrane transporter activity
Enables the directed movement of a xenobiotic from one side of a membrane to the other. A xenobiotic is a compound foreign to the organism exposed to it. It may be synthesized by another organism (like ampicilin) or it can be a synthetic chemical.
Identifier: GO:0042910
Parent terms: is a transmembrane transporter activity
Child terms with annotated genes: ABC-type xenobiotic transporter activity (14); methotrexate transmembrane transporter activity (2)
